UDP biosynthetic process
Aspergillus nidulans FGSC A4, Gene Ontology annotations

The chemical reactions and pathways resulting in the formation of UDP, uridine (5'-)diphosphate.

Identifier: GO:0006225
Synonyms: UDP anabolism; UDP biosynthesis; UDP formation; UDP synthesis
Parent terms: is a pyrimidine ribonucleoside diphosphate biosynthetic process; is a pyrimidine ribonucleotide biosynthetic process; is a UDP metabolic process
Aspect: biological process
Evidence codes: IBA biological aspect of ancestor

Genes annotated directly (1):
- ura6 (uridylate kinase ura6): involved in, IBA
